Organism: Homo sapiens
Source: Enrichr library GeDiPNet 2023
Set type: genes associated with a disease
Resource: http://gedipnet.bicnirrh.res.in/

Genes (49):
- ADGRV1 (adhesion G protein-coupled receptor V1)
- AFG2A (AAA ATPase AFG2A)
- ANOS1 (anosmin 1)
- CHD7 (chromodomain helicase DNA binding protein 7)
- CLPP (caseinolytic mitochondrial matrix peptidase proteolytic subunit)
- DUSP6 (dual specificity phosphatase 6)
- ESRP1 (epithelial splicing regulatory protein 1)
- FGF17 (fibroblast growth factor 17)
- FGF8 (fibroblast growth factor 8)
- FGFR1 (fibroblast growth factor receptor 1)
- FOXI1 (forkhead box I1)
- GNRH1 (gonadotropin releasing hormone 1)
- GNRHR (gonadotropin releasing hormone receptor)
- HS6ST1 (heparan sulfate 6-O-sulfotransferase 1)
- IGF1 (insulin like growth factor 1)
- ILDR1 (immunoglobulin like domain containing receptor 1)
- KARS1 (lysyl-tRNA synthetase 1)
- KCNE1 (potassium voltage-gated channel subfamily E regulatory subunit 1)
- KCNJ10 (potassium inwardly rectifying channel subfamily J member 10)
- KCNQ1 (potassium voltage-gated channel subfamily Q member 1)
- KISS1 (KiSS-1 metastasis suppressor)
- KISS1R (KISS1 receptor)
- KYNU (kynureninase)
- LRTOMT (leucine rich transmembrane and O-methyltransferase domain containing)
- MAP3K7 (mitogen-activated protein kinase kinase kinase 7)
- MITF (melanocyte inducing transcription factor)
- MYO15A (myosin XVA)
- NSMF (NMDA receptor synaptonuclear signaling and neuronal migration factor)
- PAX3 (paired box 3)
- PCDH15 (protocadherin related 15)
- PDZD7 (PDZ domain containing 7)
- PROK2 (prokineticin 2)
- PROKR2 (prokineticin receptor 2)
- PRPH2 (peripherin 2)
- RAC1 (Rac family small GTPase 1)
- RDH5 (retinol dehydrogenase 5)
- RHO (rhodopsin)
- RLBP1 (retinaldehyde binding protein 1)
- ROR1 (ROR family WNT receptor 1)
- SLC26A4 (solute carrier family 26 member 4)
- SNAI2 (snail family transcriptional repressor 2)
- SPRY4 (sprouty RTK signaling antagonist 4)
- TAC3 (tachykinin precursor 3)
- TACR3 (tachykinin receptor 3)
- USH1C (USH1 protein network component harmonin)
- USH1G (USH1 protein network component sans)
- USH2A (usherin)
- WDR11 (WD repeat domain 11)
- WFS1 (wolframin ER transmembrane glycoprotein)

Gene set: Congenital Sensorineural Hearing Loss
